FOXO1 (Homo sapiens): relations recorded in MSigDB transcription factor motif sets

FOXO1 controls expression of AAMDC; ABCA6 [PMID 24028821]; ABLIM3; ACKR4; ADGRF1; ADGRL2; AKT1S1; AKT2; ANKRD28; AP4M1; APOA2; ARFGEF1; ARID4A; ARK2N; ART3; ASB7; ASTN1; ASXL1; ATF7IP; ATXN7L1; AXIN2; AZI2; BCL11B; BDNF; BIN1.
FOXO1 controls expression of BMF; BMI1; BMP2; BRD8; BUB3; C12orf50; C1QTNF3; C1orf43; C2orf69; CACNA2D1; CADM1; CADPS; CAMK2G; CBFA2T2; CCDC89; CCN1; CCND1 [PMID 21179458]; CCNG2; CD109; CDKN1A [PMID 15084259]; CDKN1C; CELF6; CFAP161; CFL2; CHCHD7.
FOXO1 controls expression of CHD1; CHD2; CIMAP1C; CIR1; CLC; CLDN2; CLEC4D; CLIP2; CLPX; CLSTN1; CNNM3; CRB1; CREBL2; CREM; CRH; CRTC2; CSAD; CSNK1G3; CSRNP3; CSRP3; CX3CR1; CXXC5; DBNDD2; DDIT4; DDX17.
FOXO1 controls expression of DDX46; DDX5; DEDD; DENND2B; DHRS3; DIXDC1; DLL1; DLX1; DMD; DNAJB12; DTNA; DUSP1; EFEMP1; EHD1; EIF4EBP2; EIF4G1; ELAVL2; ELOA2; ELOVL6; EML1; EMP1; EN2; EPHB1; EPHB2; EPHB3.
FOXO1 controls expression of ERG; ESRRG; ETV1; ETV5; EXT1; EZH1; FAM110A; FAM53B; FAM53C; FGF10; FGF12; FGF14; FGF9; FOSL2; FOXG1; FOXN3; FOXP2; FRY; FST; FSTL1; GATA6; GCNT2; GFI1B; GFRA1; GNAO1.
FOXO1 controls expression of GNAS; GPR174; GPR18; GPR63; GPRC5C; GRAP2; GRB7; GRIK3; GTF2B; H2AX; H2AZ2; H3-3A; H3-3B; HBP1; HCAR2; HCAR3; HEBP2; HESX1; HEXIM1; HHEX; HIPK1; HLX; HMCN1; HNF1A; HNRNPA0.
FOXO1 controls expression of HOXA1; HOXA10; HOXA11; HOXA2; HOXA3; HOXB4; HOXB8; HOXC11; HOXC4; HOXC8; HR; HSH2D; HSPB2; HTN1; ID2; IGSF1; IGSF21; IKZF2; IKZF4; IL1RAPL1; IL6ST; IMPDH2; INHBA; INSIG1; IRS4.
FOXO1 controls expression of IRX4; ITGB8; ITPR3; JADE2; JAG1; JPH3; KCNA1; KCNJ15; KCNJ16; KCNJ5; KCNN1; KDM3A; KDM6A; KIF20A; KLF12; KLF9; KLHDC2; KLHL40; KMT2E; KRT85; KTN1; LAG3; LAMC2; LASP1; LCP2.
FOXO1 controls expression of LEMD1; LHX1; LHX5; LHX9; LIFR; LIMK2; LINC00173; LINS1; LIX1L; LMO3; LMO4; LRRC1; LSM14A; LUC7L3; MAFF; MAP4K5; MAPK10; MARCKSL1; MBTPS1; MCM7; MDGA1; MDK; MED8; MEIS2; MGLL.
FOXO1 controls expression of MITF; MLLT6; MMP13; MOBP; MRGPRF; MSMB; MST1; MTX1; NAA15; NDRG1; NDUFA5; NEDD4; NF1; NFIB; NFIX; NFYA; NIM1K; NKX2-2; NMNAT2; NNT; NPVF; NR1D1; NR2C2; NR2F1; NRG1.
FOXO1 controls expression of NRN1L; NSD3; NSG2; NTN1; NTRK3; NUB1; OARD1; OLIG3; OPA3; ORC1; OSBPL5; OSR1; OTUD7B; PAGR1; PAK1; PALM; PAPPA; PCDH18; PDCD4; PDGFA; PELI2; PFDN6; PHACTR3; PHF21A; PHOX2B.
FOXO1 controls expression of PI4K2A; PIK3C2A; PIK3IP1; PITPNC1; PITX2; PLAG1; PLCB2; PLEKHA5; PLXDC2; PMCH; PNPLA2; POU2F1; POU3F2; POU3F4; PPM1B; PPP1CB; PRDM1; PREX2; PROX1; PRPF38A; PSEN1; PTCH1; PTCHD1; PTCHD4; PTGR3.
FOXO1 controls expression of PTMS; PTPRD; PTS; PURA; RAD21; RASD1; RASD2; RASGEF1B; RBFOX1; RBM39; RFX1; RHOXF2; ROGDI; ROR1; RORA; RSF1; RTL9; RUNX1; SALL3; SATB2; SCML1; SCRN3; SCUBE3; SDK2; SELENOP.
FOXO1 controls expression of SEMA4G; SEMA6D; SERINC3; SERTAD4; SESN3; SH2D4A; SH3BP5; SH3GL3; SH3RF1; SIN3A; SKIDA1; SLC10A7; SLC25A28; SLC25A39; SLC26A2; SLC26A7; SLC38A2; SLC38A3; SLITRK5; SLITRK6; SLU7; SMAD1; SMAD5; SNCAIP; SOX2.
FOXO1 controls expression of SPAG9; SQSTM1; SREK1; SRSF1; SSBP3; STK35; STX16; STX6; SYT14P1; SYT16; SYT6; TAFAZZIN; TAS2R39; TBC1D17; TBCC; TBL1X; TBX4; TCF15; TCF7; TDRD5; TEK; TENM1; TET2; TFAP4; TGFB3.
FOXO1 controls expression of THBS3; THRA; TMEM50A; TMEM71; TMPRSS15; TNRC6A; TPD52L3; TRERF1; TRIM63 [PMID 18612045, 24920680, 27869526]; TRIM8; TSC22D3; TSHZ3; TSPAN13; TSPYL2; TSSK2; TXNDC12; UBE2H; UBL3; ULK1; USP3; UTY; VIS1; VSIG2; WBP1L; WBP2NL.
FOXO1 controls expression of WBP4; WDR46; WFIKKN2; WNT2B; XPO7; YTHDC1; YTHDF3; ZBTB16; ZBTB18; ZBTB9; ZEB2; ZFYVE1; ZMAT4; ZNF385B; ZNF654; ZNF711.
FOXO1 has its expression controlled by FOXF2; FOXO3 [PMID 33146789]; FOXO4; GTF3A; HNF4A; MAZ; NR6A1.